Organism: Drosophila melanogaster
Source: Alliance of Genome Resources curated wild-type expression

Genes expressed here (3):
- Ir76b (Ionotropic receptor 76b): (third instar larval stage, in situ reporter) PMID:30315166
- Ir7g (Ionotropic receptor 7g): (third instar larval stage, in situ reporter) PMID:30315166
- Ir67a (Ionotropic receptor 67a): (third instar larval stage, in situ reporter) PMID:30315166

Structure: gustatory receptor neuron of the ventral organ
Gustatory receptor neuron that innervates the ventral organ on the surface of the larval head.
Identifier: FBbt:00100146
Parent terms: is a larval external sense organ gustatory receptor neuron; is a embryonic/larval gustatory receptor neuron; part of peripheral nervous system
